MUTZ5
Homo sapiens, Harmonizome dataset CCLE Cell Line Gene Mutation Profiles

cell line derived from haematopoietic_and_lymphoid_tissue (Cancer Cell Line Encyclopedia)

Set type: cell line
Association: gene-cell line associations by mutation of gene in cell line
Measurement: gene mutation by hybrid capture sequencing

Genes (92):
- AAK1 (AP2 associated kinase 1)
- ACACA (acetyl-CoA carboxylase alpha)
- ADAM17 (ADAM metallopeptidase domain 17)
- ADAM18 (ADAM metallopeptidase domain 18)
- ADAM28 (ADAM metallopeptidase domain 28)
- ADAMTS20 (ADAM metallopeptidase with thrombospondin type 1 motif 20)
- ADGRG4 (adhesion G protein-coupled receptor G4)
- AKAP12 (A-kinase anchoring protein 12)
- AKAP6 (A-kinase anchoring protein 6)
- ARID1A (AT-rich interaction domain 1A)
- BCL2 (BCL2 apoptosis regulator)
- BCR (BCR activator of RhoGEF and GTPase)
- BMP4 (bone morphogenetic protein 4)
- CACNB2 (calcium voltage-gated channel auxiliary subunit beta 2)
- CCNB1 (cyclin B1)
- CDK11B (cyclin dependent kinase 11B)
- CEP43 (centrosomal protein 43)
- CHD9 (chromodomain helicase DNA binding protein 9)
- CLTCL1 (clathrin heavy chain like 1)
- COQ8A (coenzyme Q8A)
- CTBP2 (C-terminal binding protein 2)
- CTNNA2 (catenin alpha 2)
- CXCL12 (C-X-C motif chemokine ligand 12)
- CYFIP1 (cytoplasmic FMR1 interacting protein 1)
- EIF4E (eukaryotic translation initiation factor 4E)
- EPHA10 (EPH receptor A10)
- EPHA6 (EPH receptor A6)
- ETV1 (ETS variant transcription factor 1)
- FGFR3 (fibroblast growth factor receptor 3)
- FHIT (fragile histidine triad diadenosine triphosphatase)
- FLI1 (Fli-1 proto-oncogene, ETS transcription factor)
- FN1 (fibronectin 1)
- FOXP1 (forkhead box P1)
- GUCY2C (guanylate cyclase 2C)
- HNF1A (HNF1 homeobox A)
- IGF1R (insulin like growth factor 1 receptor)
- IKZF1 (IKAROS family zinc finger 1)
- ILK (integrin linked kinase)
- ITPR2 (inositol 1,4,5-trisphosphate receptor type 2)
- JAK2 (Janus kinase 2)
- KCTD14 (potassium channel tetramerization domain containing 14)
- KLK7 (kallikrein related peptidase 7)
- LATS2 (large tumor suppressor kinase 2)
- LIF (LIF interleukin 6 family cytokine)
- MAF (MAF bZIP transcription factor)
- MAMDC4 (MAM domain containing 4)
- MAML2 (mastermind like transcriptional coactivator 2)
- MAML3 (mastermind like transcriptional coactivator 3)
- MAP3K1 (mitogen-activated protein kinase kinase kinase 1)
- MAP3K14 (mitogen-activated protein kinase kinase kinase 14)
- MAP3K20 (mitogen-activated protein kinase kinase kinase 20)
- MAPKAPK3 (MAPK activated protein kinase 3)
- MN1 (MN1 proto-oncogene, transcriptional regulator)
- MSH3 (mutS homolog 3)
- MYH11 (myosin heavy chain 11)
- NACA (nascent polypeptide associated complex subunit alpha)
- NCAM1 (neural cell adhesion molecule 1)
- NCOA3 (nuclear receptor coactivator 3)
- NEK3 (NIMA related kinase 3)
- NEK5 (NIMA related kinase 5)
- NFIA (nuclear factor I A)
- NOTCH2 (notch receptor 2)
- NPR1 (natriuretic peptide receptor 1)
- NR1H2 (nuclear receptor subfamily 1 group H member 2)
- NSD1 (nuclear receptor binding SET domain protein 1)
- NSD3 (nuclear receptor binding SET domain protein 3)
- PAX3 (paired box 3)
- PDE4DIP (phosphodiesterase 4D interacting protein)
- PIK3C2G (phosphatidylinositol-4-phosphate 3-kinase catalytic subunit type 2 gamma)
- PPM1E (protein phosphatase, Mg2+/Mn2+ dependent 1E)
- PRKDC (protein kinase, DNA-activated, catalytic subunit)
- RARA (retinoic acid receptor alpha)
- RBPJ (recombination signal binding protein for immunoglobulin kappa J region)
- RECQL4 (RecQ like helicase 4)
- ROBO2 (roundabout guidance receptor 2)
- RPS6KA5 (ribosomal protein S6 kinase A5)
- SMO (smoothened, frizzled class receptor)
- STAT1 (signal transducer and activator of transcription 1)
- STK10 (serine/threonine kinase 10)
- STK31 (serine/threonine kinase 31)
- STK36 (serine/threonine kinase 36)
- TAOK2 (TAO kinase 2)
- TEC (tec protein tyrosine kinase)
- TNRC6B (trinucleotide repeat containing adaptor 6B)
- TRIM37 (tripartite motif containing 37)
- TRPS1 (transcriptional repressor GATA binding 1)
- TSC2 (TSC complex subunit 2)
- TTN (titin)
- UBE2O (ubiquitin conjugating enzyme E2 O)
- VEGFC (vascular endothelial growth factor C)
- YAP1 (Yes1 associated transcriptional regulator)
- ZNF521 (zinc finger protein 521)
